Organism: Rattus norvegicus
Source: Rat Genome Database disease ontology annotations
Evidence codes: ISO sequence orthology

Genes annotated directly (17):
- Klhl17 (kelch-like family member 17): ISO from ClinVar PMID:32641753
- Tpm3 (tropomyosin 3): ISO from ClinVar PMID:25741868
- Ccnd2 (cyclin D2): ISO from ClinVar PMID:25741868
- Ophn1 (oligophrenin 1): ISO from ClinVar
- Arid1b (AT-rich interaction domain 1B): ISO from ClinVar PMID:25674384
- Taf1 (TATA-box binding protein associated factor 1): ISO from ClinVar PMID:25741868
- Chd7 (chromodomain helicase DNA binding protein 7): ISO from ClinVar PMID:16763960
- Nsd1 (nuclear receptor binding SET domain protein 1): ISO from ClinVar
- Syvn1 (synoviolin 1): ISO from ClinVar PMID:25741868
- Amer1 (APC membrane recruitment protein 1): ISO from ClinVar PMID:25741868
- Gnas (GNAS complex locus): ISO from ClinVar PMID:11600516
- Kif7 (kinesin family member 7): ISO from ClinVar PMID:16199547
- Slc2a10 (solute carrier family 2 member 10): ISO from ClinVar PMID:16550171
- Npr2 (natriuretic peptide receptor 2): ISO from ClinVar
- Lins1 (lines homolog 1): ISO from ClinVar PMID:28492532
- Zfx (zinc finger protein X-linked): ISO from ClinVar PMID:25741868
- Wwox (WW domain-containing oxidoreductase): ISO from ClinVar PMID:16199547

Disease: tracheomalacia
A tracheal disease characterized by flaccidity of the tracheal support cartilage.
Identifier: DOID:0060313
Synonyms: Chondromalacia of Trachea; Congenital Tracheomalacia; Trachea Chondromalacia; Trachea Chondromalacias; Tracheomalacias; Type 1 tracheomalacia
Parent terms: is a Tracheobronchomalacia
